ZNF207 (zinc finger protein 207)
Homo sapiens, ChEA3 tissue library, endocrine glands

Content: genes co-expressed with the factor in samples of this tissue

Co-expressed genes (300):
ADNP2, ATG14, MYSM1, SRP72P2, DLX2, CREBRF, AC006355.3, PUM1, UAP1L1, AC004945.1, WDR26, TSC1, SNAPC1, TEX10, RP11-456P18.2, RLF, LATS2, CCNT1, SNX8, RP11-767N6.2, ZFYVE26, UBR4, ZBTB40, SPATA25, MXD1,
TCF24, GEM, CBX5P1, RP11-737O24.3, NPM1P26, TRPM7, MAP3K19, RPL12P24, AP5Z1, RP11-393I2.2, KYAT1, RNF114, HRH1, MARK2P8, RP11-397P13.6, OVGP1, HEXB, IQCJ, SIRT1, TET3, TEAD1, RP11-392O18.2, POU5F1P4, RP11-18B3.3, NEMP1,
SLC7A5P1, FBXO28, ZNF654, SLC23A1, ZNF670, KHDC4, RB1CC1, CHD2, SRFBP1, ATP13A3, DDX6, POU2F1, PPP1R15A, LY96, CCNT2, FNIP1, CTSA, AP000350.6, MAFG, FLCN, RASAL2, ZNF322P1, DIP2B, RBM15, CBARP,
EPG5, UBXN7, UTP20, ADAM20, TNKS2, ATG12, YOD1, ATP6V0D1, OR7E100P, ZNF292, APOBEC4, ATP6V1C1, FKBP15, ELK1, RBM19, SBNO1, ZNF35, PSMA2P1, PRDX3P3, NOC3L, LRRC37A15P, KRT18P4, RP11-536L3.4, LCORL, TMBIM6,
GAD2, TFAP2E, KLHL24, SACK1G, POU4F3, GALR2, TATDN1P1, OGFOD1P1, AC007279.2, PLD6, CTD-2540L5.9, ELL, AFF4, OSTM1, PPRC1, ZBED6, ASH1L, CDK5R1, NUTM2E, GNPDA1, CNTF, RBM27, AOC2, AMDHD2, CHRM4,
ADAM11, M6PR, ATP6V0E1, TMEM38B, RP11-18B3.2, REC114, C8orf88, SLC3A2, RRAGC, QSOX2, CEP295NL, GPATCH3, CRY1, ZC3H11A, TAF2, TRHR, SLC7A5P2, RP11-635N19.2, ALKBH1, RP11-544O24.2, PEA15, CWC22, CELF1, MEX3C, POU1F1,
SAMD8, RP11-201O14.1, RP11-14I17.1, ARL8B, NEU1, DVL2, ARL5B, ZNF300, ZNF878, RP11-45M22.4, KPNA4, UBR5, CCDC17, ZNF317, RC3H2, CTNS, HMGB1P14, MIMS1, CCDC83, AC007919.18, ALOXE3, NUFIP2, LSMEM1, AP004290.1, FREY1,
LHX4, LINGO3, LGALS8, PPT1, WDR49, SEC61A2, RELT, GLA, ATP8A2P2, AGFG1, ZNF281, GHC-602D8.2, BLZF1, NHLH1, CHM, PIP5K1A, TMPRSS15, WASHC5, RPL7AP65, LZTFL1, MTND5P26, CD164, CBL, DNA2, STX3,
PRNP, ZSCAN20, FOXN2, NFAT5, RP11-361M10.3, DIAPH3, GTF2H1, RP11-529H22.1, SNAI1, CLDN19, TNFRSF10D, SON, ADCY10, MICU1, FUBP1, TMED7-TICAM2, KIDINS220, FAM53C, NUP58, MTCYBP32, OR2L13, TXLNG, CLK3P2, PRPS1P2, SLC12A6,
SLFN12, RP11-1006G14.5, NPTN, GCNT7, WASHC2C, CREB5, TET2, SNX32, TNFSF9, FERP1, MED1, MCTP1, RP1-232L22__A.1, OSBPL8, RP11-417N10.3, PDC, GPR79P, SWT1, ZBTB43, POLR3D, ZNF280A, ZSWIM6, EIF5, PLEKHF2, RBM12,
CTD-2410N18.5, MEP1B, MIPEPP1, IQCJ-SCHIP1, AC010240.2, GAPVD1, ETF1, GATAD2B, GAS2L3, MAP7D2, SUMO4, PPM1D, KDM6A, CHD1, SNX16, AMOTL2, CLTC, HNRNPC, RP11-365D23.2, SLC25A44, RNF185, MTND4P32, AL590235.1, SMCR8, TAF5,
MARK2P17, SCYL2, RP11-430G17.1, ATP6V1H, SLC43A1, RP1-138B7.4, ADAM21, B3GNT5, VPS41, RP11-575G13.2, AKAP17BP, PPP2R2A, ATG3, FBXW7, IMMP1LP3, RP6-99M1.1, RNF103-CHMP3, SH2D5, USP32, ZBTB34, GJA9, TAF4B, ZFYVE1, HECTD2, ZNF695
